Organism: Homo sapiens
Source: Harmonizome dataset GeneRIF Biological Term Annotations
Set type: biological term
Association: gene-biological term associations from literature-supported statements describing functions of genes
Measurement: association by literature curation

Genes (65):
- APP (amyloid beta precursor protein)
- ATP7A (ATPase copper transporting alpha)
- ATXN1 (ataxin 1)
- AURKB (aurora kinase B)
- BBC3 (BCL2 binding component 3)
- CALM2 (calmodulin 2)
- CCL2 (C-C motif chemokine ligand 2)
- CCR2 (C-C motif chemokine receptor 2)
- CDK2 (cyclin dependent kinase 2)
- CDKN1A (cyclin dependent kinase inhibitor 1A)
- CFTR (CF transmembrane conductance regulator)
- CRYBA1 (crystallin beta A1)
- CRYBB2 (crystallin beta B2)
- CRYGS (crystallin gamma S)
- CTNNB1 (catenin beta 1)
- DAPK1 (death associated protein kinase 1)
- DDX23 (DEAD-box helicase 23)
- DGCR8 (DGCR8 microprocessor complex subunit)
- DMPK (DM1 protein kinase)
- DROSHA (drosha ribonuclease III)
- EIF4E (eukaryotic translation initiation factor 4E)
- EP300 (EP300 lysine acetyltransferase)
- ERBB2 (erb-b2 receptor tyrosine kinase 2)
- F11R (F11 receptor)
- F2 (coagulation factor II, thrombin)
- F5 (coagulation factor V)
- FBXW7 (F-box and WD repeat domain containing 7)
- FMR1 (fragile X messenger ribonucleoprotein 1)
- HBB (hemoglobin subunit beta)
- HIF1A (hypoxia inducible factor 1 subunit alpha)
- HJV (hemojuvelin BMP co-receptor)
- HSF1 (heat shock transcription factor 1)
- KAT5 (lysine acetyltransferase 5)
- MBNL1 (muscleblind like splicing regulator 1)
- MIR200A (microRNA 200a)
- MYBPC3 (myosin binding protein C3)
- MYC (MYC proto-oncogene, bHLH transcription factor)
- NAA10 (N-alpha-acetyltransferase 10, NatA catalytic subunit)
- NCOR1 (nuclear receptor corepressor 1)
- NME1 (NME/NM23 nucleoside diphosphate kinase 1)
- NR1H3 (nuclear receptor subfamily 1 group H member 3)
- PIK3CA (phosphatidylinositol-4,5-bisphosphate 3-kinase catalytic subunit alpha)
- PLAUR (plasminogen activator, urokinase receptor)
- PLTP (phospholipid transfer protein)
- PLXNB1 (plexin B1)
- PRPF31 (pre-mRNA processing factor 31)
- PTGS2 (prostaglandin-endoperoxide synthase 2)
- RAC1 (Rac family small GTPase 1)
- RHO (rhodopsin)
- RHOD (ras homolog family member D)
- RND1 (Rho family GTPase 1)
- RUNX3 (RUNX family transcription factor 3)
- SCN5A (sodium voltage-gated channel alpha subunit 5)
- SKP2 (S-phase kinase associated protein 2)
- SNCA (synuclein alpha)
- SRPK2 (SRSF protein kinase 2)
- SYT2 (synaptotagmin 2)
- TBCB (tubulin folding cofactor B)
- TBCE (tubulin folding cofactor E)
- TP53 (tumor protein p53)
- TP63 (tumor protein p63)
- UPF1 (UPF1 RNA helicase and ATPase)
- VEGFA (vascular endothelial growth factor A)
- VHL (von Hippel-Lindau tumor suppressor)
- ZFP36 (ZFP36 zinc finger CCCH-type)

Set: destabilizes
